RNF166
Homo sapiens, Enrichr library Enrichr Submissions TF-Gene Coocurrence

Set type: genes that most often occur with a transcription factor in gene lists submitted by users
Resource: http://amp.pharm.mssm.edu/Enrichr

Genes (299):
ABCA7, ABCB1, ACTB, ACTG1, ACTN1, ADAM8, ADCY7, ADGRE5, AGTRAP, AHNAK, AKNA, ALDOA, ALOX5AP, ANXA2, APRT, ARHGAP45, ARHGAP9, ARHGDIB, ARID5A, ARL4C, ARPC1B, ARRB2, ATP2A3, ATP6V0B, AURKB,
B2M, BAIAP2, BCL3, BCL6, BHLHE40, BTG1, BTG2, CACNA1A, CCL5, CCM2, CCND2, CCND3, CD14, CD37, CD74, CD83, CDC42EP3, CDKN1A, CDT1, CEBPA, CEBPB, CEBPD, CELF2, CELSR1, CIRBP,
CITED2, CKB, CLCN7, CNN2, COLEC11, CORO1A, CORO1B, COTL1, CSNK1G2, CSRNP1, CST3, CSTB, CTDSP2, CTSB, CTSC, CTSD, CTSH, CTSS, CTU2, CXCL10, CXCR4, CYBA, CYTH1, DBP, DDIT3,
DDIT4, DDOST, DDR2, DGKZ, DHRS3, DNPEP, DOK2, DOK3, DPP7, DPYSL2, DUSP1, DUSP2, DUSP5, DUSP6, EFHD2, EGR1, EGR2, EMP3, EPHX1, ETS1, EVL, FAM117A, FAM53B, FAM78A, FANCA,
FASN, FCER1G, FCGRT, FERMT3, FGL2, FGR, FMNL1, FOS, FOSL2, FSCN1, FTH1, FXYD5, FYB1, FYN, GADD45A, GADD45B, GADD45G, GBP2, GDF15, GLIPR2, GLUL, GNAI2, GNB2, GPX1, GPX4,
GRINA, GRN, H1-2, HECA, HERPUD1, HHAT, HMOX1, HOOK1, HOOK2, HOOK3, HPCAL1, HVCN1, ICAM1, ID2, ID3, IER2, IER3, IER5, IFI30, IFIT2, IFIT3, IFITM3, IFNGR1, IGFBP4, IL10RA,
INF2, IRF1, IRF2BP2, IRF7, IRF8, IRS2, ISG15, ISG20, ITGB2, ITM2C, JUN, JUNB, JUND, KDM6B, KLF10, KLF2, KLF6, LAPTM5, LCP1, LGALS1, LGALS3, LIMD2, LMNA, LMO2, LRIG1,
LSP1, LY6E, MAP1LC3B, MAST3, MCL1, MIDN, MKNK2, MLF2, MRPL41, MRPS12, MRPS7, MRTFA, MT2A, MVP, MXD4, MYADM, MYH9, MYO1F, NAPSA, NCF4, NCOA3, NEURL1, NFKBIA, NFKBIZ, NHERF1,
NIBAN1, NINJ1, NR4A1, NR4A2, PDPK1, PER1, PFKFB3, PFN1, PHLDA1, PIEZO1, PIM3, PKN1, PLEC, PLEK, PLEKHO1, POLR1G, POLR2D, PPP1R15A, PPP1R9B, PREX1, PRG2, PRKCB, PRKCSH, PRNP, PSAP,
PSMB10, PSMB9, PSTPIP1, PTP4A3, PTPN6, PXDN, RABAC1, RAC2, RARA, RASGRP2, RASSF2, RASSF5, RBM38, RGS10, RGS19, RGS2, RHOB, RIN3, RPL13, RPS6KA1, S100A10, S100A4, S100A6, SBNO2, SELPLG,
SGK1, SH2B3, SH2D3C, SH3BGRL3, SHISA5, SIPA1, SLA, SLC2A3, SLC43A2, SLC7A5, SMAP2, SMIM29, SOCS2, SOCS3, SRGN, SRM, SSBP4, STAT1, STK17B, SUN2, TAGLN2, TBC1D10C, TCIRG1, TGFB1, TIMP2,
TLE5, TMC6, TNFAIP2, TNFAIP3, TNFRSF1B, TNK2, TRABD, TRAF3, TRIM8, TSC22D3, TSPO, TTYH3, TXNIP, TYROBP, UCP2, UNC93B1, VASP, VEGFA, VIM, YPEL3, ZFP36, ZFP36L1, ZFP36L2, ZYX
